Desulfovibrio desulfuricans ATCC 27774: curated Gene Ontology annotations
Source: UniProt-GOA
Evidence codes: EXP inferred from experiment; IDA direct assay; ISS sequence or structural similarity; NAS non-traceable author statement

electron transfer activity (molecular function, GO:0009055)
- rd2 (Rubredoxin-2): enables, NAS PMID:9662435

ferric iron binding (molecular function, GO:0008199)
- rd2: enables, IDA PMID:9662435

glycerol kinase activity (molecular function, GO:0004370)
- glpK (Glycerol kinase): enables, ISS

nitrate reductase (cytochrome) activity (molecular function, GO:0050140)
- napA (Periplasmic nitrate reductase): enables, EXP PMID:9367852; enables, EXP PMID:16887508

electron transport chain (biological process, GO:0022900)
- rd2: involved in, IDA PMID:9662435

glycerol metabolic process (biological process, GO:0006071)
- glpK: involved in, ISS

periplasmic space (cellular component, GO:0042597)
- napA: located in, EXP PMID:16887508
